# CANTHARIDIC_ACID

Organism: Homo sapiens
Source: DGIdb

Targets (4):
- ATAD5 (ATPase family AAA domain containing 5): DTC
- ATXN2 (ataxin 2): DTC
- CBX1 (chromobox 1): DTC
- MTOR (mechanistic target of rapamycin kinase): DTC
